CA5A
Homo sapiens, Harmonizome dataset Pathway Commons Protein-Protein Interactions

carbonic anhydrase VA, mitochondrial. Carbonic anhydrases (CAs) are a large family of zinc metalloenzymes that catalyze the reversible hydration of carbon dioxide. They participate in a variety of biological processes, including respiration, calcification, acid-base balance, bone resorption, and the formation of aqueous humor, cerebrospinal fluid, saliva, and gastric acid. They show extensive diversity in tissue distribution and in their subcellular localization. CA VA is localized in the mitochondria and expressed primarily in the liver. It may play an important role in ureagenesis and gluconeogenesis. CA5A gene maps to chromosome 16q24.3 and an unprocessed pseudogene has been assigned to 16p12-p11.2. [provided by RefSeq, Jul 2008] (NCBI Entrez Gene Database, 763)

Link: http://www.ncbi.nlm.nih.gov/gene/763
Set type: interacting protein
Association: protein-protein associations from low-throughput or high-throughput protein-protein interaction data
Measurement: association by data aggregation

Genes (1):
UBC
